Organism: Homo sapiens
Source: Gene Ontology annotations
Aspect: cellular component
Evidence codes: IBA biological aspect of ancestor; IDA direct assay; IEA electronic annotation; IPI physical interaction; ISS sequence or structural similarity

Genes annotated directly (11):
- CBLN2 (cerebellin 2 precursor): part of, ISS; IEA
- GRID1 (glutamate ionotropic receptor delta type subunit 1): part of, ISS; IEA
- NRXN2 (neurexin 2): part of, IBA
- LGI1 (leucine rich glioma inactivated 1): part of, IPI PMID:29670100; IPI PMID:38700985
- NRXN1 (neurexin 1): part of, IDA PMID:27418511; ISS; IBA
- NRXN3 (neurexin 3): part of, ISS; IBA
- ADAM22 (ADAM metallopeptidase domain 22): part of, IPI PMID:29670100; IPI PMID:38700985
- CBLN1 (cerebellin 1 precursor): part of, IDA PMID:27418511
- EGFLAM (EGF like, fibronectin type III and laminin G domains): part of, IEA
- GRID2 (glutamate ionotropic receptor delta type subunit 2): part of, IDA PMID:27418511
- ADAM23 (ADAM metallopeptidase domain 23): part of, IPI PMID:29670100; IPI PMID:38700985

GO term: trans-synaptic protein complex
A protein complex that spans the synaptic cleft and has parts in both the pre- and post-synaptic membranes.
Identifier: GO:0098820
Parent terms: is a protein-containing complex
